ZNF311 (zinc finger protein 311)
Homo sapiens, ChEA3 tissue library, upper GI

Content: genes co-expressed with the factor in samples of this tissue

Co-expressed genes (300):
UBL5P2, RP1-144C9.2, RP13-565O16.2, RP11-561N12.1, INSYN2B, BNIP3P5, IQCB2P, AC007279.2, CNMD, AMD1P1, NRADDP, ZSCAN12P1, CHEK2P2, MTCO3P19, RPL22P18, ZNF804B, AC013429.4, RP11-78H18.2, RPL17P26, RP11-297L17.6, SLC15A3, C1orf35, RP11-841C19.1, CTD-2623N2.3, AQP4,
FRG1DP, RP11-44N17.2, RP11-501C14.7, RPL35AP19, CAVIN4, RPS15AP12, PTGDR2, SAMD7, GPR158, RP11-336N8.3, RPL23AP57, RASGEF1C, ATP1B1P1, LRRTM4, RP11-465I4.3, RPSAP12, RPL29P11, CSNK2B, SEMA3G, TGFB2, NBPF26, RBBP4, NDUFA5P11, IFITM10, ABC14-864958H18.2,
ASPRV1, C1orf53, ZNF628, RP11-295B17.6, ACOT4, PTH2R, TAS2R14, NEURL2, H1-3, AMIGO1, RP1-152L7.8, EEF1A1P4, ZC3HAV1L, SMARCA2, ZNF16, METTL14, TNFSF11, SUPT5H, CTD-2302E22.1, FZD7, ASCC3, FANCD2OS, ACSM6, TBX22, ATOH8,
KEAP1, U2AF1, CRISPLD2, RBL1, CTD-2576F9.1, MON2, FBXO34, RPS2P32, GSTT2, RPL37P15, CYP4F62P, FBXL6, PTPRO, WDR7, SNX25, RP11-383G10.3, KLHL4, FAM86C1P, GOLGA8A, GUSBP4, CDH19, TMX4, GAS7, KCTD15, PTGES3L-AARSD1,
TNIP1, BRD8, PER3, ZNRF2P2, IFFO1, PIGC, ADGRA2, PREB, FOXJ2, TRAF2, PLEKHG4, RP11-475E11.9, GNG5, C5orf34, ESCO2, GOLGA8O, PRTG, SRP54-AS1, TADA2A, CC2D1A, POLD3, FIBP, KMT2B, ZNF576, IL1RAPL1,
S100B, ATRX, KDM5B, ZIK1, CKAP2, MUL1, CMTM5, SPC25, SETD2, TEDDM1, GPR12, EHMT2, AVIL, COLGALT2, ARMCX5, ZNF500, LIPT2, FBLN7, RPS28P7, GTF3C3, DUSP3, ZMAT3, RALGAPA1P1, EBF2, HMGN2P15,
VNN2, XPNPEP1, RPL37AP1, RP3-468K18.7, SNAP47, NPB, CTD-2583A14.11, STK17A, PDIK1L, PABPC1P3, ANP32E, THAP8, HAX1, EFEMP2, SLC35F1, PCDH9, CFAP61, PPP2R5E, IKBIP, SDCBP, GSTO1, MIS18BP1, AOX2P, RNF8, NCKAP5L,
HDAC5, AC009302.2, ROCK1, HSDL2, TBC1D25, H4C9, ADGRG6, BKGD, FAM76B, LPCAT2, CCSAP, STAG1, TOR1AIP1, CENPC, HHAT, CLDND2, KCNH8, FRG1GP, USP51, CHD2, SACM1L, GDAP2, VHL, RNF216P1, EEF1GP5,
HIBCH, PPFIBP1, MCUR1, SEC31A, RBM17, SPINDOC, VRK2, SCAF8, WASHC4, PAN3, LNP1, ZNF528, OR2A20P, MTCO1P2, DLX2, CTD-2568A17.1, XPO7, SF3B5, LYPD6, UBE4A, AC018738.2, AC074141.1, SDK2, ANO7, RP5-981L23.2,
IFIT1P1, SIGIRR, RP11-114G11.3, ECH1, ERVFRD-1, BRPF1, LNX2, GS1-393G12.13, RDX, RPL29P2, LINC03124, OR2H2, CDYL, C12orf76, TMEM150C, TDG, RGSL1, MKLN1, OLFM2, KYAT3, WAC, MESP2, C11orf98, INSC, RCE1,
VEZF1, ATG16L1, OPA1, DUSP23, BP-21201H5.1, TIMELESS, RP1-34L19.1, FAF1, EXO1, PHACTR1, IBTK, HMGB1P31, NOTCH2NLA, HMCN1, NTMT1, RNF24, KLHDC2, NFATC4, U2SURP, C21orf58, AC004057.1, CBL, C22orf46P, PDZD2, LGI4,
SPOCK3, PROM1, NCOA1, PLA2G6, BRD3, ZNF286A, ACOT9, SOX8, VSTM2B, DAB1, MCC, INKA1, AC023449.2, GPR83, RP11-365F18.1, AC009474.2, ACAD8, KIAA0586, ANKRD40, HDDC2, ZNF214, KLHL23, SAMD3, TMEM68, EVI5L
